Human rhinovirus A76 2A
Homo sapiens, Enrichr library Virus-Host PPI P-HIPSTer 2020

Set type: human proteins that interact, or are predicted to interact, with a virus or viral protein
Resource: http://phipster.org/

Genes (12):
ARHGEF4, GRB2, SFN, SRC, STAT1, STAT3, YWHAB, YWHAE, YWHAG, YWHAH, YWHAQ, YWHAZ
